Phenotype: precocious heterochronic variations
Species: Caenorhabditis elegans
Database: WormBase phenotype annotations
Description: Variations that result in the acceleration of the rate, frequency or extent of the progression of an integrated living unit: an anatomical structure (which may be a subcellular structure, cell, tissue, or organ), or organism over time from an initial condition to a later condition, compared to control.
Identifier: WBPhenotype:0000439
Parent terms: is a developmental timing variant
Child terms with annotated genes: precocious alae (18); HSN differentiation precocious (3); early eggs laid (9); precocious oogenesis (5); precocious cell fusion (17); distal tip cell migration precocious (3); cell division precocious (19)

Genes whose perturbation gives this phenotype (9):
- hbl-1 (C2H2-type domain-containing protein;Hunchback-like protein): (RNAi) WBPaper00005908; (RNAi) WBPaper00026707
- kin-20 (Casein kinase I isoform delta): (RNAi) WBPaper00024931
- lin-12 (lin-12/Notch intracellular domain): (allele) WBPaper00031590
- lin-14 (Protein lin-14): (allele) WBPaper00001144; (allele) WB:WBVar00089448; (allele) WB:WBVar00089450; 2 more
- lin-28 (Protein lin-28): (allele) WBPaper00001144; (allele) WB:WBVar00089849; (allele) WB:WBVar00089965; 1 more
- lin-41 (Protein lin-41): (allele) WBPaper00042320
- lin-42 (PAS domain-containing protein;Period protein homolog lin-42): (RNAi) WBPaper00024931
- lin-46 (MoeA N-terminal and linker domain-containing protein): (allele) WBPaper00058684
- tim-1 (Protein timeless homolog): (RNAi) WBPaper00024931

Further genes annotated to more specific terms (47):
nhr-25, skr-1, sec-23, unc-58, taf-10, apr-1, F47F6.11, blmp-1, daf-12, Y41E3.464, rbm-28, ama-1, med-2, rbx-1, rho-1, cki-2, egl-35, med-1, goa-1, eat-16, egl-19, emb-5, somi-1, ttb-1, mom-1,
let-7, mom-4, taf-9, fcd-2, cul-1, dre-1, puf-9, unc-90, ocrl-1, mom-5, nhr-23, taf-4, wrm-1, mom-2, rbx-2, Y41E3.8, rsbp-1, lin-29, pam-1, apl-1, cki-1, unc-105
